Organism: Homo sapiens
Source: Enrichr library lncHUB lncRNA Co-Expression
Set type: genes whose expression correlates most with the named gene across public RNA-seq samples
Resource: https://amp.pharm.mssm.edu/lnchub/

Genes (100):
- SLC1A2 (solute carrier family 1 member 2)
- SOX11 (SRY-box transcription factor 11)
- SYN2 (synapsin II)
- C1orf216 (chromosome 1 open reading frame 216)
- TFAP2B (transcription factor AP-2 beta)
- OR51V1 (olfactory receptor family 51 subfamily V member 1)
- TBR1 (T-box brain transcription factor 1)
- SLC35D4 (solute carrier family 35 member D4)
- PIK3R3 (phosphoinositide-3-kinase regulatory subunit 3)
- GPR6 (G protein-coupled receptor 6)
- OTP (orthopedia homeobox)
- ELF5 (E74 like ETS transcription factor 5)
- PRAMEF18 (PRAME family member 18)
- SPATA3 (spermatogenesis associated 3)
- SLC17A7 (solute carrier family 17 member 7)
- TNFSF11 (TNF superfamily member 11)
- FRMPD4 (FERM and PDZ domain containing 4)
- GGPS1 (geranylgeranyl diphosphate synthase 1)
- HTR5A (5-hydroxytryptamine receptor 5A)
- KCNA2 (potassium voltage-gated channel subfamily A member 2)
- HIPK4 (homeodomain interacting protein kinase 4)
- IQCF3 (IQ motif containing F3)
- SLC12A5 (solute carrier family 12 member 5)
- RAB3A (RAB3A, member RAS oncogene family)
- TMEM25 (transmembrane protein 25)
- OR12D3 (olfactory receptor family 12 subfamily D member 3)
- PTPN5 (protein tyrosine phosphatase non-receptor type 5)
- SULT4A1 (sulfotransferase family 4A member 1)
- BRSK1 (BR serine/threonine kinase 1)
- NRGN (neurogranin)
- CTPS2 (CTP synthase 2)
- KCNC1 (potassium voltage-gated channel subfamily C member 1)
- SLC4A10 (solute carrier family 4 member 10)
- TRIM3 (tripartite motif containing 3)
- ENAH (ENAH actin regulator)
- LDLRAD3 (low density lipoprotein receptor class A domain containing 3)
- ATL1 (atlastin GTPase 1)
- OAT (ornithine aminotransferase)
- EPHB3 (EPH receptor B3)
- VMO1 (vitelline membrane outer layer 1 homolog)
- PRR36 (proline rich 36)
- VPS45 (vacuolar protein sorting 45 homolog)
- NCDN (neurochondrin)
- AMPH (amphiphysin)
- ARSH (arylsulfatase family member H)
- PACSIN1 (protein kinase C and casein kinase substrate in neurons 1)
- ELAPOR1 (endosome-lysosome associated apoptosis and autophagy regulator 1)
- CYP46A1 (cytochrome P450 family 46 subfamily A member 1)
- CCDC160 (coiled-coil domain containing 160)
- CELF5 (CUGBP Elav-like family member 5)
- GASK1A (golgi associated kinase 1A)
- RTN3 (reticulon 3)
- CEP15 (centrosomal protein 15)
- RLBP1 (retinaldehyde binding protein 1)
- KANK4 (KN motif and ankyrin repeat domains 4)
- KIF5A (kinesin family member 5A)
- PADI2 (peptidyl arginine deiminase 2)
- PHF24 (PHD finger protein 24)
- KIF2B (kinesin family member 2B)
- PRRT3 (proline rich transmembrane protein 3)
- KLF18 (KLF transcription factor 18)
- OR4D9 (olfactory receptor family 4 subfamily D member 9)
- ZP2 (zona pellucida glycoprotein 2)
- SPPL2C (signal peptide peptidase like 2C)
- ZNF521 (zinc finger protein 521)
- DIRAS1 (DIRAS family GTPase 1)
- ADAM11 (ADAM metallopeptidase domain 11)
- SNAP25 (synaptosome associated protein 25)
- GRIN1 (glutamate ionotropic receptor NMDA type subunit 1)
- EFCAB9 (EF-hand calcium binding domain 9)
- STX1B (syntaxin 1B)
- GARIN3 (golgi associated RAB2 interactor family member 3)
- GAD2 (glutamate decarboxylase 2)
- NCALD (neurocalcin delta)
- CAMK2A (calcium/calmodulin dependent protein kinase II alpha)
- CCT8L2 (chaperonin containing TCP1 subunit 8 like 2)
- BSN (bassoon presynaptic cytomatrix protein)
- MEIOC (meiosis specific with coiled-coil domain)
- OTOR (otoraplin)
- OR10G3 (olfactory receptor family 10 subfamily G member 3)
- MTMR7 (myotubularin related protein 7)
- KNOP1 (lysine rich nucleolar protein 1)
- C20orf173 (chromosome 20 open reading frame 173)
- AK5 (adenylate kinase 5)
- CTNNB1 (catenin beta 1)
- ABCC8 (ATP binding cassette subfamily C member 8)
- RGL2 (ral guanine nucleotide dissociation stimulator like 2)
- SYCP1 (synaptonemal complex protein 1)
- SNCB (synuclein beta)
- SIX2 (SIX homeobox 2)
- MARCKSL1 (MARCKS like 1)
- DTNB (dystrobrevin beta)
- CATSPER4 (cation channel sperm associated 4)
- ZIM3 (zinc finger imprinted 3)
- CACNG8 (calcium voltage-gated channel auxiliary subunit gamma 8)
- CDK2AP1 (cyclin dependent kinase 2 associated protein 1)
- CHN1 (chimerin 1)
- SYNGR1 (synaptogyrin 1)
- FAM221B (family with sequence similarity 221 member B)
- ADAM30 (ADAM metallopeptidase domain 30)

Gene set: LINC01849
